Organism: Saccharomyces cerevisiae S288C
Source: Saccharomyces Genome Database phenotype annotations (part 1 of 2)

Genes whose perturbation gives this phenotype (439):
- MBP1: null, homozygous diploid, sirolimus is rapamycin PMID:20041210
- SDS23 (Sds23p): overexpression, competitive growth, sirolimus is rapamycin PMID:16415861
- VIP1: null, systematic mutation set, sirolimus is rapamycin PMID:15883373
- STB5 (Stb5p): null, homozygous diploid, sirolimus is rapamycin PMID:20041210
- YDR444W: unspecified, large-scale survey, sirolimus is rapamycin PMID:23416056
- CHO1: reduction of function, systematic mutation set PMID:34663920
- UBR1: null, systematic mutation set, sirolimus is rapamycin PMID:21179023
- TVP18: null, systematic mutation set, sirolimus is rapamycin PMID:15883373
- DIA4: null, systematic mutation set, sirolimus is rapamycin PMID:15883373
- IML2: overexpression, competitive growth, sirolimus is rapamycin PMID:16415861
- RPL20B: null, systematic mutation set, sirolimus is rapamycin PMID:15883373
- LSC1: unspecified, large-scale survey, sirolimus is rapamycin PMID:23416056
- DSF1: overexpression, competitive growth, sirolimus is rapamycin PMID:16415861
- PZF1: overexpression, competitive growth, sirolimus is rapamycin PMID:16415861
- RPB3: overexpression, competitive growth, sirolimus is rapamycin PMID:16415861
- POL32: null, systematic mutation set, sirolimus is rapamycin PMID:21179023
- BUD21: null, systematic mutation set, sirolimus is rapamycin PMID:15883373
- SIL1: null, systematic mutation set, sirolimus is rapamycin PMID:21179023
- RIM11: overexpression, competitive growth, sirolimus is rapamycin PMID:16415861
- RTG2: null, systematic mutation set, sirolimus is rapamycin PMID:21179023
- BNI4 (Bni4p): null, systematic mutation set, sirolimus is rapamycin PMID:21179023
- RMD9: null, classical genetics, increased resistance to rapamycin relative to wt PMID:38713053
- AFI1: overexpression, competitive growth, sirolimus is rapamycin PMID:16415861
- RAD1: null, systematic mutation set, sirolimus is rapamycin PMID:21179023
- PDR10: unspecified, large-scale survey, sirolimus is rapamycin PMID:23416056
- VPS29: overexpression, competitive growth, sirolimus is rapamycin PMID:16415861
- SUR7: null, systematic mutation set, sirolimus is rapamycin PMID:21179023
- ATP1 (F1F0 ATP synthase subunit alpha): null, systematic mutation set, sirolimus is rapamycin PMID:15883373
- TPO3: null, classical genetics, moderate resistance; sirolimus is rapamycin PMID:19684113
- ERG13: overexpression, competitive growth, sirolimus is rapamycin PMID:16415861
- BSD2: overexpression, competitive growth, sirolimus is rapamycin PMID:16415861
- UBP14: null, systematic mutation set, sirolimus is rapamycin PMID:15883373
- TRM13: overexpression, competitive growth, sirolimus is rapamycin PMID:16415861
- YPQ2: null, classical genetics, moderate resistance; sirolimus is rapamycin PMID:19684113
- HAP5: null, systematic mutation set, sirolimus is rapamycin PMID:15883373; null, homozygous diploid, sirolimus is rapamycin PMID:20041210
- PPG1: overexpression, competitive growth, sirolimus is rapamycin PMID:16415861
- COX6: null, classical genetics, increased resistance to rapamycin relative to wt PMID:38713053
- YLR297W: overexpression, competitive growth, sirolimus is rapamycin PMID:16415861
- GGC1: null, systematic mutation set, sirolimus is rapamycin PMID:15883373; null, classical genetics, sirolimus is rapamycin PMID:19955083
- PEP4: null, classical genetics, sirolimus is rapamycin PMID:23668784
- CUE5 (ubiquitin-binding protein CUE5): overexpression, competitive growth, sirolimus is rapamycin PMID:16415861
- SPC2 (signal peptidase complex subunit SPC2): null, systematic mutation set, sirolimus is rapamycin PMID:21179023
- URE2: overexpression, classical genetics, weak resistance to rapamycin PMID:10604478
- RTG3: null, systematic mutation set, sirolimus is rapamycin PMID:15883373; null, classical genetics, moderate resistance; sirolimus is rapamycin PMID:19684113
- SWD3: null, systematic mutation set, sirolimus is rapamycin PMID:15883373; null, classical genetics, sirolimus is rapamycin PMID:16980427
- YGR237C: null, classical genetics, moderate resistance; sirolimus is rapamycin PMID:19684113
- RRD1: null, classical genetics, sirolimus is rapamycin PMID:10660069; null, systematic mutation set, sirolimus is rapamycin PMID:15883373; null, classical genetics, sirolimus is rapamycin PMID:19494127; 1 more
- UTH1: null, classical genetics, sirolimus is rapamycin PMID:15247238; null, classical genetics, sirolimus is rapamycin PMID:20070376
- YNR014W: null, systematic mutation set, sirolimus is rapamycin PMID:15883373
- SAP190: null, systematic mutation set, sirolimus is rapamycin PMID:15883373; null, classical genetics, sirolimus is rapamycin PMID:21360731
- MKS1: null, systematic mutation set, sirolimus is rapamycin PMID:15883373; null, classical genetics, strong resistance; sirolimus is rapamycin PMID:19684113
- OMA1: null, classical genetics PMID:27325672
- VPS75: null, systematic mutation set, sirolimus is rapamycin PMID:15883373
- SSH1: overexpression, competitive growth, sirolimus is rapamycin PMID:16415861
- ATG19: overexpression, competitive growth, sirolimus is rapamycin PMID:16415861
- NCL1: overexpression, competitive growth, sirolimus is rapamycin PMID:16415861
- CPA1: overexpression, competitive growth, sirolimus is rapamycin PMID:16415861
- CDA2: unspecified, large-scale survey, sirolimus is rapamycin PMID:23416056
- PAL2: null, classical genetics, moderate resistance; sirolimus is rapamycin PMID:19684113
- YFL012W: null, systematic mutation set, sirolimus is rapamycin PMID:15883373
- ZRT1: null, classical genetics, slight resistance; sirolimus is rapamycin PMID:19684113
- CRF1: null, classical genetics, sirolimus is rapamycin PMID:15620355
- NPT1: null, systematic mutation set, sirolimus is rapamycin PMID:21179023
- PSY4: null, systematic mutation set, sirolimus is rapamycin PMID:21179023
- HAP2: null, systematic mutation set, sirolimus is rapamycin PMID:15883373; null, homozygous diploid, sirolimus is rapamycin PMID:20041210
- YNL319W: null, systematic mutation set, sirolimus is rapamycin PMID:15883373
- RRD2: null, classical genetics, sirolimus is rapamycin PMID:10660069; null, systematic mutation set, sirolimus is rapamycin PMID:15883373
- MDH1: null, classical genetics, sirolimus is rapamycin PMID:19955083
- UBP1: null, systematic mutation set, sirolimus is rapamycin PMID:15883373
- LIN1: overexpression, competitive growth, sirolimus is rapamycin PMID:16415861
- MCK1: overexpression, competitive growth, sirolimus is rapamycin PMID:16415861
- PIB2: reduction of function, classical genetics, increased resistance to rapamycin PMID:29698392
- KRE1: null, systematic mutation set, sirolimus is rapamycin PMID:21179023
- MAF1: null, classical genetics, slight resistance; sirolimus is rapamycin PMID:19684113
- YDJ1: overexpression, competitive growth, sirolimus is rapamycin PMID:16415861
- RXT2: null, heterozygous diploid, systematic mutation set, sirolimus is rapamycin PMID:15883373
- DUG1 (metallodipeptidase): overexpression, competitive growth, sirolimus is rapamycin PMID:16415861
- ALY2 (Aly2p): overexpression, classical genetics, sirolimus is rapamycin PMID:20739461
- CBF1: overexpression, competitive growth, sirolimus is rapamycin PMID:16415861
- FYV10: overexpression, competitive growth, sirolimus is rapamycin PMID:16415861
- GLN3: null, systematic mutation set, sirolimus is rapamycin PMID:15883373; null, classical genetics, strong resistance; sirolimus is rapamycin PMID:19684113; null, homozygous diploid, sirolimus is rapamycin PMID:20041210; 2 more
- CIS1: overexpression, competitive growth, sirolimus is rapamycin PMID:16415861
- THI21 (bifunctional hydroxymethylpyrimidine kinase/phosphomethylpyrimidine kinase): overexpression, competitive growth, sirolimus is rapamycin PMID:16415861
- YPL150W: null, systematic mutation set, sirolimus is rapamycin PMID:15883373
- LAF1: overexpression, competitive growth, sirolimus is rapamycin PMID:16415861
- TOR1: unspecified, classical genetics, dominant rapamycin resistance; similar results with drr1-7, drr1-9, drr1-18, drr1-19 and drr1-49, wh PMID:8413204; unspecified, classical genetics, dominant rapamycin resistance PMID:8413204; overexpression, classical genetics, 2.5-20-fold increase in rapamycin resistance relative to wt PMID:7499212; 5 more
- KTA1: overexpression, competitive growth, sirolimus is rapamycin PMID:16415861
- CPR1: null, classical genetics, sirolimus is rapamycin PMID:19955083
- GGA2 (phosphatidylinositol 4-phosphate-binding protein): unspecified, large-scale survey, sirolimus is rapamycin PMID:23416056
- YGR018C: overexpression, competitive growth, sirolimus is rapamycin PMID:16415861
- SRP72: overexpression, competitive growth, sirolimus is rapamycin PMID:16415861
- EXO1: null, systematic mutation set, sirolimus is rapamycin PMID:15883373
- PRK1: null, classical genetics, moderate resistance; sirolimus is rapamycin PMID:19684113
- IMG2: null, systematic mutation set, sirolimus is rapamycin PMID:15883373
- BUB3: null, systematic mutation set, sirolimus is rapamycin PMID:21179023
- YNL228W: null, systematic mutation set, sirolimus is rapamycin PMID:15883373
- SIT4: conditional, classical genetics, permissive temperature (25°C), sirolimus is rapamycin; resistance is dominant PMID:18357452
- GPM3 (phosphoglycerate mutase family protein GPM3): overexpression, competitive growth, sirolimus is rapamycin PMID:16415861
- RVS167: null, systematic mutation set, sirolimus is rapamycin PMID:21179023
- ALY1: overexpression, classical genetics, sirolimus is rapamycin PMID:20739461
- GYP1: null, systematic mutation set, sirolimus is rapamycin PMID:21179023
- RPS1B (40S ribosomal protein eS1 RPS1B): null, classical genetics, sirolimus is rapamycin PMID:19955083
- WHI4: overexpression, competitive growth, sirolimus is rapamycin PMID:16415861
- CDC123: overexpression, competitive growth, sirolimus is rapamycin PMID:16415861
- SSD1 (mRNA-binding translational repressor SSD1): null, systematic mutation set, sirolimus is rapamycin PMID:21179023
- YOL036W: null, classical genetics, slight resistance; sirolimus is rapamycin PMID:19684113
- MPD1: null, systematic mutation set, sirolimus is rapamycin PMID:15883373
- MAL12: overexpression, competitive growth, sirolimus is rapamycin PMID:16415861
- TEA1: null, systematic mutation set, sirolimus is rapamycin PMID:15883373; null, homozygous diploid, sirolimus is rapamycin PMID:20041210
- TPD3: null, classical genetics, confers partial resistance to rapamycin PMID:10329624
- PPH3: overexpression, competitive growth, sirolimus is rapamycin PMID:16415861
- AVT1 (Avt1p): null, classical genetics, slight resistance; sirolimus is rapamycin PMID:19684113
- BUL1: null, classical genetics, moderate resistance; sirolimus is rapamycin PMID:19684113; null, systematic mutation set, sirolimus is rapamycin PMID:21179023
- MSN4: null, classical genetics, slight resistance; sirolimus is rapamycin PMID:19684113
- RMD1: null, systematic mutation set, sirolimus is rapamycin PMID:15883373
- GPC1: overexpression, competitive growth, sirolimus is rapamycin PMID:16415861
- ALF1: null, systematic mutation set, sirolimus is rapamycin PMID:15883373
- PDR17: overexpression, competitive growth, sirolimus is rapamycin PMID:16415861
- PGD1: null, systematic mutation set, sirolimus is rapamycin PMID:15883373
- SRO7: null, systematic mutation set, sirolimus is rapamycin PMID:21179023
- SNU71: overexpression, competitive growth, sirolimus is rapamycin PMID:16415861
- PDC1: null, systematic mutation set, sirolimus is rapamycin PMID:21179023
- SEC24: overexpression, competitive growth, sirolimus is rapamycin PMID:16415861
- GAT1: null, systematic mutation set, sirolimus is rapamycin PMID:15883373; null, classical genetics, moderate resistance; sirolimus is rapamycin PMID:19684113; null, homozygous diploid, sirolimus is rapamycin PMID:20041210
- YGL024W: null, systematic mutation set, sirolimus is rapamycin PMID:15883373
- LEE1: unspecified, large-scale survey, sirolimus is rapamycin PMID:23416056
- IMA1: overexpression, competitive growth, sirolimus is rapamycin PMID:16415861
- SSS1: unspecified, large-scale survey, sirolimus is rapamycin PMID:23416056
- RSC1 (RSC subunit protein RSC1): null, systematic mutation set, sirolimus is rapamycin PMID:15883373
- ICP55: null, classical genetics, sirolimus is rapamycin PMID:24116217
- IKI3 (Elongator subunit IKI3): null, systematic mutation set, sirolimus is rapamycin PMID:21179023
- SCW4: overexpression, competitive growth, sirolimus is rapamycin PMID:16415861
- TUF1: null, systematic mutation set, sirolimus is rapamycin PMID:15883373
- HAP3: null, systematic mutation set, sirolimus is rapamycin PMID:15883373
- MAL32: overexpression, competitive growth, sirolimus is rapamycin PMID:16415861
- BMH2: overexpression, classical genetics, sirolimus is rapamycin PMID:22785534
- YLR400W: null, systematic mutation set, sirolimus is rapamycin PMID:15883373
- ADH3: null, systematic mutation set, sirolimus is rapamycin PMID:15883373
- RTN2: null, classical genetics, slight resistance; sirolimus is rapamycin PMID:19684113
- TCB3: null, classical genetics, slight resistance; sirolimus is rapamycin PMID:19684113
- ATP5: null, classical genetics, sirolimus is rapamycin PMID:19955083
- FPR1: reduction of function, classical genetics, Fpr1p protein is detectable; sirolimus is rapamycin PMID:8325502; null, classical genetics, sirolimus is rapamycin PMID:1715094; unspecified, classical genetics, sirolimus is rapamycin PMID:1715094; 3 more
- SQT1 (Sqt1p): overexpression, competitive growth, sirolimus is rapamycin PMID:16415861
- RAD23: null, systematic mutation set, sirolimus is rapamycin PMID:15883373
- YDR199W: unspecified, large-scale survey, sirolimus is rapamycin PMID:23416056
- YOR199W: null, systematic mutation set, sirolimus is rapamycin PMID:15883373
- DEP1: null, systematic mutation set, sirolimus is rapamycin PMID:15883373
- SHY1: null, systematic mutation set, sirolimus is rapamycin PMID:15883373
- BUD20: null, systematic mutation set, sirolimus is rapamycin PMID:15883373
- BEM2: null, systematic mutation set, sirolimus is rapamycin PMID:21179023
- SRB8 (Srb8p): null, systematic mutation set, sirolimus is rapamycin PMID:15883373
- VHS2: null, classical genetics, moderate resistance; sirolimus is rapamycin PMID:19684113
- SDC1: null, systematic mutation set, sirolimus is rapamycin PMID:15883373; null, classical genetics, sirolimus is rapamycin PMID:16980427
- NOG1: overexpression, competitive growth, sirolimus is rapamycin PMID:16415861
- THI20: overexpression, competitive growth, sirolimus is rapamycin PMID:16415861
- SLX4 (Slx4p): overexpression, competitive growth, sirolimus is rapamycin PMID:16415861
- SDD2 (Sdd2p): null, systematic mutation set, sirolimus is rapamycin PMID:15883373
- ESL2: null, systematic mutation set, sirolimus is rapamycin PMID:15883373
- HMT1: overexpression, competitive growth, sirolimus is rapamycin PMID:16415861
- NAM7: overexpression, competitive growth, sirolimus is rapamycin PMID:16415861
- SAS10 (rRNA-processing protein SAS10): overexpression, competitive growth, sirolimus is rapamycin PMID:16415861
- TIM18: null, systematic mutation set, sirolimus is rapamycin PMID:21179023
- SYG1: null, classical genetics, moderate resistance; sirolimus is rapamycin PMID:19684113
- SSN3: null, systematic mutation set, sirolimus is rapamycin PMID:15883373; null, classical genetics PMID:32160104; null, classical genetics, SD-complete PMID:32160104
- TSR4: overexpression, competitive growth, sirolimus is rapamycin PMID:16415861
- CTR1: null, systematic mutation set, sirolimus is rapamycin PMID:15883373
- MMS2 (E2 ubiquitin-conjugating protein MMS2): null, systematic mutation set, sirolimus is rapamycin PMID:21179023
- RPS7B: null, classical genetics, moderate resistance; sirolimus is rapamycin PMID:19684113
- YDR042C: null, systematic mutation set, sirolimus is rapamycin PMID:15883373
- MSA1: null, classical genetics, slight resistance; sirolimus is rapamycin PMID:19684113
- NDJ1: unspecified, large-scale survey, sirolimus is rapamycin PMID:23416056
- LGE1 (Lge1p): null, systematic mutation set, sirolimus is rapamycin PMID:15883373
- TOD6: null, classical genetics, slight resistance; sirolimus is rapamycin PMID:19684113
- ORM1 (sphingolipid homeostasis protein ORM1): null, classical genetics, slight resistance; sirolimus is rapamycin PMID:19684113
- YMR084W: null, systematic mutation set, sirolimus is rapamycin PMID:15883373
- PLB2: overexpression, competitive growth, sirolimus is rapamycin PMID:16415861
- ELP4: overexpression, competitive growth, sirolimus is rapamycin PMID:16415861
- CTI6: null, classical genetics, moderate resistance; sirolimus is rapamycin PMID:19684113
- SOV1: null, systematic mutation set, sirolimus is rapamycin PMID:15883373
- MAP1: null, systematic mutation set, sirolimus is rapamycin PMID:15883373
- PHO23: null, systematic mutation set, sirolimus is rapamycin PMID:15883373
- UTP18: overexpression, competitive growth, sirolimus is rapamycin PMID:16415861
- SKY1: null, classical genetics, moderate resistance; sirolimus is rapamycin PMID:19684113
- CLB5: null, systematic mutation set, sirolimus is rapamycin PMID:21179023
- GAC1: null, systematic mutation set, sirolimus is rapamycin PMID:21179023
- TIF1 (translation initiation factor eIF4A): overexpression, competitive growth, sirolimus is rapamycin PMID:16415861
- ATG40: overexpression, competitive growth, sirolimus is rapamycin PMID:16415861
- GRS1: overexpression, competitive growth, sirolimus is rapamycin PMID:16415861
- YGR017W (uncharacterized protein): overexpression, competitive growth, sirolimus is rapamycin PMID:16415861
- CCS1: null, systematic mutation set, sirolimus is rapamycin PMID:15883373; null, classical genetics PMID:29727620
- IRC21: null, systematic mutation set, sirolimus is rapamycin PMID:15883373
- SNC2: null, systematic mutation set, sirolimus is rapamycin PMID:21179023
- PDR5: null, classical genetics, strong resistance; sirolimus is rapamycin PMID:19684113; null, classical genetics, sirolimus is rapamycin PMID:19955083
- IRC3: null, classical genetics, slight resistance; sirolimus is rapamycin PMID:19684113
- VPS21: null, systematic mutation set, sirolimus is rapamycin PMID:21179023
- RPS10B: null, classical genetics, slight resistance; sirolimus is rapamycin PMID:19684113
- YMR196W: null, classical genetics, slight resistance; sirolimus is rapamycin PMID:19684113
- FUN30: null, systematic mutation set, sirolimus is rapamycin PMID:21179023
- HUR1: null, systematic mutation set, sirolimus is rapamycin PMID:15883373
- MRP20: null, classical genetics, moderate resistance; sirolimus is rapamycin PMID:19684113
- BRE1: null, systematic mutation set, sirolimus is rapamycin PMID:15883373; overexpression, competitive growth, sirolimus is rapamycin PMID:16415861
- GIN4: null, systematic mutation set, sirolimus is rapamycin PMID:15883373; null, classical genetics, moderate resistance; sirolimus is rapamycin PMID:19684113
- DCS2: overexpression, competitive growth, sirolimus is rapamycin PMID:16415861
- MMS21: overexpression, competitive growth, sirolimus is rapamycin PMID:16415861
- HLR1: overexpression, competitive growth, sirolimus is rapamycin PMID:16415861
- MSN5: null, systematic mutation set, sirolimus is rapamycin PMID:15883373
- SDP1: overexpression, competitive growth, sirolimus is rapamycin PMID:16415861
- YNR021W: overexpression, competitive growth, sirolimus is rapamycin PMID:16415861
- YGL081W: null, systematic mutation set, sirolimus is rapamycin PMID:15883373
- GNP1: null, classical genetics, moderate resistance; sirolimus is rapamycin PMID:19684113
- YBR197C: null, classical genetics, slight resistance; sirolimus is rapamycin PMID:19684113
- RAD27: null, systematic mutation set, sirolimus is rapamycin PMID:21179023
- SOR2: overexpression, competitive growth, sirolimus is rapamycin PMID:16415861
- BRE2: null, classical genetics, sirolimus is rapamycin PMID:16980427
- SRP40: null, classical genetics, moderate resistance; sirolimus is rapamycin PMID:19684113
- YKL115C: unspecified, large-scale survey, sirolimus is rapamycin PMID:23416056
- RCN2: overexpression, competitive growth, sirolimus is rapamycin PMID:16415861
- SEN1: unspecified, classical genetics PMID:27718307
- STB3: null, systematic mutation set, sirolimus is rapamycin PMID:15883373; null, classical genetics, moderate resistance; sirolimus is rapamycin PMID:19684113

Phenotype: resistance to chemicals: increased (sirolimus)
Parent terms: is a resistance to chemicals: increased
